Disease: Flexion contracture of finger
Species: Homo sapiens
Database: DisGeNET, all sources
UMLS: C1857304
Class: Finding

Score 0.1 to 0.3 (17):
ACTA1 COL6A1 FBN2 ITGA7 MYH3 MYL2 PSEN1 TPM2 TPM3 HACD1 KMT2B ERLIN2 FLVCR1 MAP3K20 SELENON C19orf12 ANO5
